Organism: Homo sapiens
Source: Enrichr library Enrichr Users Contributed Lists 2020
Set type: gene lists contributed by users
Resource: https://maayanlab.cloud/Enrichr

Up-regulated or higher (74):
- CCL5 (C-C motif chemokine ligand 5)
- SP110 (SP110 nuclear body protein)
- CD274 (CD274 molecule)
- SP100 (SP100 nuclear body protein)
- IFIT1 (interferon induced protein with tetratricopeptide repeats 1)
- NCF2 (neutrophil cytosolic factor 2)
- CXCL11 (C-X-C motif chemokine ligand 11)
- IFI44 (interferon induced protein 44)
- IFITM2 (interferon induced transmembrane protein 2)
- ISG15 (ISG15 ubiquitin like modifier)
- CXCL10 (C-X-C motif chemokine ligand 10)
- LAP3 (leucine aminopeptidase 3)
- SAMD9L (sterile alpha motif domain containing 9 like)
- DTX3L (deltex E3 ubiquitin ligase 3L)
- IKZF3 (IKAROS family zinc finger 3)
- IFIH1 (interferon induced with helicase C domain 1)
- GBP2 (guanylate binding protein 2)
- ISG20 (interferon stimulated exonuclease gene 20)
- GBP1 (guanylate binding protein 1)
- TRIM21 (tripartite motif containing 21)
- TDRD7 (tudor domain containing 7)
- RSAD2 (radical S-adenosyl methionine domain containing 2)
- IFIT3 (interferon induced protein with tetratricopeptide repeats 3)
- EIF2AK2 (eukaryotic translation initiation factor 2 alpha kinase 2)
- IFIT1B (interferon induced protein with tetratricopeptide repeats 1B)
- BST2 (bone marrow stromal cell antigen 2)
- HELZ2 (helicase with zinc finger 2)
- TRANK1 (tetratricopeptide repeat and ankyrin repeat containing 1)
- PNPT1 (polyribonucleotide nucleotidyltransferase 1)
- GBP3 (guanylate binding protein 3)
- IFIT2 (interferon induced protein with tetratricopeptide repeats 2)
- ATF3 (activating transcription factor 3)
- GBP5 (guanylate binding protein 5)
- CD69 (CD69 molecule)
- MXD1 (MAX dimerization protein 1)
- EPSTI1 (epithelial stromal interaction 1)
- TLR3 (toll like receptor 3)
- IRF1 (interferon regulatory factor 1)
- RTP4 (receptor transporter protein 4)
- SDS (serine dehydratase)
- THEMIS2 (thymocyte selection associated family member 2)
- IFI44L (interferon induced protein 44 like)
- XAF1 (XIAP associated factor 1)
- OASL (2'-5'-oligoadenylate synthetase like)
- PLSCR1 (phospholipid scramblase 1)
- RNF19B (ring finger protein 19B)
- USP41P (ubiquitin specific peptidase 41, pseudogene)
- SLFN5 (schlafen family member 5)
- IFI35 (interferon induced protein 35)
- MX1 (MX dynamin like GTPase 1)
- UBA7 (ubiquitin like modifier activating enzyme 7)
- SECTM1 (secreted and transmembrane 1)
- DDX60 (DExD/H-box helicase 60)
- IRF9 (interferon regulatory factor 9)
- BIRC3 (baculoviral IAP repeat containing 3)
- PTGER4 (prostaglandin E receptor 4)
- CYLD (CYLD lysine 63 deubiquitinase)
- CCL2 (C-C motif chemokine ligand 2)
- LAMP3 (lysosome associated membrane protein 3)
- JAK2 (Janus kinase 2)
- IFITM3 (interferon induced transmembrane protein 3)
- TRIM14 (tripartite motif containing 14)
- KLF6 (KLF transcription factor 6)
- ICAM1 (intercellular adhesion molecule 1)
- HERC6 (HECT and RLD domain containing E3 ubiquitin protein ligase family member 6)
- PER1 (period circadian regulator 1)
- USP18 (ubiquitin specific peptidase 18)
- FSTL3 (follistatin like 3)
- TMEM140 (transmembrane protein 140)
- NMI (N-myc and STAT interactor)
- KRT23 (keratin 23)
- SAMHD1 (SAM and HD domain containing deoxynucleoside triphosphate triphosphohydrolase 1)
- MX2 (MX dynamin like GTPase 2)
- UBE2L6 (ubiquitin conjugating enzyme E2 L6)

Set: Sofosbuvir-Down Sars-Cov-2-S3-4
